# Mrpl35

Organism: Mus musculus
Source: miEAA, miRTarBase mature

microRNAs (28):
- mmu-miR-3089-5p
- mmu-miR-29b-3p
- mmu-miR-411-5p
- mmu-miR-342-3p
- mmu-miR-29c-3p
- mmu-miR-339-5p
- mmu-miR-425-5p
- mmu-miR-1199-5p
- mmu-miR-27b-3p
- mmu-miR-706
- mmu-miR-362-3p
- mmu-miR-329-3p
- mmu-miR-665-3p
- mmu-miR-5135
- mmu-miR-3090-3p
- mmu-miR-709
- mmu-miR-876-5p
- mmu-miR-29a-3p
- mmu-miR-546
- mmu-miR-3106-5p
- mmu-miR-27a-3p
- mmu-miR-804
- mmu-miR-24-3p
- mmu-miR-128-3p
- mmu-miR-1195
- mmu-miR-10b-5p
- mmu-miR-298-5p
- mmu-miR-10a-5p
